single-stranded DNA helicase activity
Homo sapiens, Harmonizome dataset GO Molecular Function Annotations 2025

Link: http://amigo.geneontology.org/amigo/term/GO:0017116
Set type: molecular function
Association: gene-molecular function associations from curated gene annotations
Measurement: association by literature curation

Genes (22):
- CHTF8 (chromosome transmission fidelity factor 8)
- CHTF18 (chromosome transmission fidelity factor 18)
- MCM3 (minichromosome maintenance complex component 3)
- MCM4 (minichromosome maintenance complex component 4)
- RFC5 (replication factor C subunit 5)
- MCM7 (minichromosome maintenance complex component 7)
- POLK (DNA polymerase kappa)
- RFC2 (replication factor C subunit 2)
- HELQ (helicase, POLQ like)
- DSCC1 (DNA replication and sister chromatid cohesion 1)
- MCM5 (minichromosome maintenance complex component 5)
- MCM6 (minichromosome maintenance complex component 6)
- DHX9 (DExH-box helicase 9)
- WRNIP1 (WRN helicase interacting protein 1)
- RFC4 (replication factor C subunit 4)
- DNA2 (DNA replication helicase/nuclease 2)
- MCM8 (minichromosome maintenance 8 homologous recombination repair factor)
- RFC3 (replication factor C subunit 3)
- MCM9 (minichromosome maintenance 9 homologous recombination repair factor)
- PIF1 (PIF1 5'-to-3' DNA helicase)
- HELB (DNA helicase B)
- RAD51 (RAD51 recombinase)
